BLOC-2 complex binding
Gallus gallus, Gene Ontology annotations

Binding to a BLOC-2 complex, a protein complex required for the biogenesis of specialized organelles of the endosomal-lysosomal system, such as melanosomes and platelet dense granules.

Identifier: GO:0036461
Parent terms: is a protein-containing complex binding
Aspect: molecular function
Evidence codes: IEA electronic annotation

Genes annotated directly (2):
- RAB32 (RAB32, member RAS oncogene family): enables, IEA
- RAB38 (RAB38, member RAS oncogene family): enables, IEA
